Histone acetyltransferase p300 (EP300)
Therapeutic Target Database, clinical trial target

Gene: EP300
Synonyms: p300 HAT; Protein propionyltransferase p300; P300; Histone crotonyltransferase p300; Histone butyryltransferase p300; E1Aassociated protein p300; E1A-associated protein p300
Class: Acyltransferase
EC number: EC 2.3.1.48
Function: Acetylates all four core histones in nucleosomes. Histone acetylation gives an epigenetic tag for transcriptional activation. Mediates cAMP-gene regulation by binding specifically to phosphorylated CREB protein. Mediates acetylation of histone H3 at 'Lys-122' (H3K122ac), a modification that localizes at the surface of the histone octamer and stimulates transcription, possibly by promoting nucleosome instability. Mediates acetylation of histone H3 at 'Lys-27' (H3K27ac). Also functions as acetyltransferase for non-histone targets, such as ALX1, HDAC1, PRMT1 or SIRT2. Acetylates 'Lys-131' of ALX1 and acts as its coactivator. Acetylates SIRT2 and is proposed to indirectly increase the transcriptional activity of TP53 through acetylation and subsequent attenuation of SIRT2 deacetylase function. Acetylates HDAC1 leading to its inactivation and modulation of transcription. Acts as a TFAP2A-mediated transcriptional coactivator in presence of CITED2. Plays a role as a coactivator of NEUROD1-dependent transcription of the secretin and p21 genes and controls terminal differentiation of cells in the intestinal epithelium. Promotes cardiac myocyte enlargement. Can also mediate transcriptional repression. Acetylates FOXO1 and enhances its transcriptional activity. Acetylates BCL6 wich disrupts its ability to recruit histone deacetylases and hinders its transcriptional repressor activity. Participates in CLOCK or NPAS2-regulated rhythmic gene transcription; exhibits a circadian association with CLOCK or NPAS2, correlating with increase in PER1/2 mRNA and histone H3 acetylation on the PER1/2 promoter. Acetylates MTA1 at 'Lys-626' which is essential for its transcriptional coactivator activity. Acetylates XBP1 isoform 2; acetylation increases protein stability of XBP1 isoform 2 and enhances its transcriptional activity. Acetylates PCNA; acetylation promotes removal of chromatin-bound PCNA and its degradation during nucleotide excision repair (NER). Acetylates MEF2D. Acetylates and stabilizes ZBTB7B protein by antagonizing ubiquitin conjugation and degragation, this mechanism may be involved in CD4/CD8 lineage differentiation. In addition to protein acetyltransferase, can use different acyl-CoA substrates, such as (2E)-butenoyl-CoA (crotonyl-CoA), butanoyl-CoA (butyryl-CoA) or propanoyl-CoA (propionyl-CoA), and is able to mediate protein crotonylation, butyrylation or propionylation, respectively. Acts as a histone crotonyltransferase; crotonylation marks active promoters and enhancers and confers resistance to transcriptional repressors. Histone crotonyltransferase activity is dependent on the concentration of (2E)-butenoyl-CoA (crotonyl-CoA) substrate and such activity is weak when (E)-but-2-enoyl-CoA (crotonyl-CoA) concentration is low. Also acts as a histone butyryltransferase; butyrylation marks active promoters. Functions as a transcriptional coactivator for SMAD4 in the TGF-beta signaling pathway. Acetylates PCK1 and promotes PCK1 anaplerotic activity. Functions as histone acetyltransferase and regulates transcription via chromatin remodeling.

Drugs by highest clinical status
Phase 1/2: CCS1477
Phase 1: FT-7051
